# programmed cell death

Organism: Mus musculus
Source: miEAA, miRPathDB GO Biological process mature

microRNAs (6):
mmu-miR-135a-5p mmu-miR-135b-5p mmu-miR-151-5p mmu-miR-1a-3p mmu-miR-2861 mmu-miR-654-5p
